GO term: galactose metabolic process
Species: Arabidopsis thaliana
Database: Gene Ontology annotations
Description: The chemical reactions and pathways involving galactose, the aldohexose galacto-hexose. D-galactose is widely distributed in combined form in plants, animals and microorganisms as a constituent of oligo- and polysaccharides; it also occurs in galactolipids and as its glucoside in lactose and melibiose.
Identifier: GO:0006012
Synonyms: galactose metabolism
Parent terms: is a hexose metabolic process
Child terms with annotated genes: galactose catabolic process (22); galactose biosynthetic process (1)
Aspect: biological process
Evidence codes: IBA biological aspect of ancestor; IDA direct assay; IEA electronic annotation; ISS sequence or structural similarity

Genes annotated directly (6):
- ARA1 (arabinose kinase): involved in, IBA
- AT3G42850 (Mevalonate/galactokinase family protein): involved in, IBA
- GalAK (galacturonic acid kinase): involved in, IEA; IBA
- GALK (Mevalonate/galactokinase family protein): acts upstream of or within, IDA PMID:19509290 | involved in, IEA; IBA
- GolS1 (galactinol synthase 1): acts upstream of or within, IDA PMID:18502973
- GolS2 (galactinol synthase 2): acts upstream of or within, IDA PMID:18502973

Genes annotated directly: involved in, ISS (6):
GolS10 GolS3 GolS4 GolS5 GolS6 GolS7

Genes annotated directly: involved in, IEA (10):
RHD1 MUR4 UGE1 AT5G18200 UGE2 UGE5 AT4G20460 MEE25 DUR UGE3

Further genes annotated to more specific terms (22):
AT2G04060, AT2G16730, AT3G01260, AT3G17940, AT3G47800, AT5G15140, BGAL1, BGAL10, BGAL11, BGAL12, BGAL14, BGAL15, BGAL16, BGAL17, BGAL2, BGAL3, BGAL4, BGAL5, BGAL7, BGAL8, BGAL9, MUM2
